Organism: Saccharomyces cerevisiae S288C
Source: Alliance of Genome Resources disease annotations
Evidence codes: IEA electronic annotation

Associated genes (1):
- YPR003C (uncharacterized protein): implicated via orthology, IEA based on SLC26A4 (Hsa)

Further genes annotated to more specific terms (9):
CTA1, CTT1, FKH1, FPR1, LEU5, MET12, MET13, OGG1, PTP1

Disease: goiter
A thyroid gland disease that involves an abnormal enlargement of the thyroid gland.
Identifier: DOID:12176
Synonyms: goiters; goitre
Parent terms: is a thyroid gland disease
Child terms with annotated genes: Graves' disease (8); nodular goiter (2)
